# schistosomiasis

Organism: Danio rerio
Source: Alliance of Genome Resources disease annotations
Evidence codes: IEA electronic annotation

A parasitic helminthiasis infectious disease that involves infection of the intestine, urinary tract, skin, liver and spleen caused by multiple species of the trematode fluke of the genus Schistosoma. The symptoms include fever, chills, nausea, abdominal pain, diarrhea, malaise, myalgia, liver and spleen enlargement, rash and hematuria.

Associated genes (10):
- serpinf1 (serpin peptidase inhibitor, clade F (alpha-2 antiplasmin, pigment epithelium derived factor), member 1): implicated via orthology, IEA based on SERPINF1 (Hsa)
- mhc2dab (major histocompatibility complex class II DAB gene): implicated via orthology, IEA based on HLA-DRB1 (Hsa)
- mhc2dcb (major histocompatibility complex class II DCB gene): implicated via orthology, IEA based on HLA-DRB1 (Hsa)
- mhc2dbb (major histocompatibility complex class II DBB gene): implicated via orthology, IEA based on HLA-DRB1 (Hsa)
- bud31 (BUD31 spliceosome associated protein): marker via orthology, IEA based on Bud31 (Rno)
- mhc2dgb (major histocompatibility complex class II DGB gene): implicated via orthology, IEA based on HLA-DRB1 (Hsa)
- krt18a.1 (keratin 18a, tandem duplicate 1): marker via orthology, IEA based on KRT18 (Hsa)
- krt18a.2 (keratin 18a, tandem duplicate 2): marker via orthology, IEA based on KRT18 (Hsa)
- krt18b (keratin 18b): marker via orthology, IEA based on KRT18 (Hsa)
- mhc2d8.45b1 (major histocompatibility complex class II d8.45b1): implicated via orthology, IEA based on HLA-DRB1 (Hsa)

Further genes annotated to more specific terms (15):
cd28 mhc1lca mhc1lea ihha ihhb mhc1laa mir223 mhc2daa cd86 stat6 mhc2dga si:busm1-194e12.8 zgc:123107 mhc1lfa mhc1lba

Identifier: DOID:1395
Synonyms: bilharziases; Bilharziasis; Katayama Fever; schistosomiases
Parent terms: is a fasciolopsiasis
Child terms with annotated genes: intestinal schistosomiasis (8); urinary schistosomiasis (7)
